Phenotype: bud morphology: abnormal
Species: Saccharomyces cerevisiae S288C
Database: Saccharomyces Genome Database phenotype annotations
Description: The size or shape of the bud.
Child terms with annotated genes: bud morphology: abnormal (hydroxyurea) (6); bud morphology: abnormal (hydroquinone) (1); bud morphology: abnormal (calcium dichloride) (1)

Genes whose perturbation gives this phenotype (255):
- ADA2: null, systematic mutation set, bud is abnormally elongated PMID:19466415
- ADK1: null, systematic mutation set, bud is abnormally elongated PMID:19466415
- AIM4: null, systematic mutation set, bud is abnormally elongated PMID:19466415
- AIR1: null, systematic mutation set, bud is abnormally elongated PMID:19466415
- AKR1: null, systematic mutation set, bud is abnormally elongated PMID:19466415
- ALF1: null, systematic mutation set, bud is abnormally elongated PMID:19466415
- ANP1: null, systematic mutation set, bud is abnormally round PMID:19466415
- APQ12: null, systematic mutation set, bud is abnormally elongated PMID:19466415
- APQ13: null, systematic mutation set, bud is abnormally elongated PMID:19466415
- ARC18: null, systematic mutation set, bud is abnormally round PMID:19466415
- ARP2: conditional, classical genetics, elevated temperature (37°C), mishapened, beak-shaped buds with bright actin spots accumulate PMID:8698808
- ARP5: null, systematic mutation set, bud is abnormally elongated PMID:19466415
- ARP8 (Arp8p): null, systematic mutation set, bud is abnormally elongated PMID:19466415
- ASF1: null, systematic mutation set, bud is abnormally elongated PMID:19466415
- ASR1 (ubiquitin-protein ligase ASR1): overexpression, classical genetics, buds are elongated PMID:25646695
- ATG17: null, systematic mutation set, bud is abnormally elongated PMID:19466415
- AYR1: null, systematic mutation set, bud is abnormally elongated PMID:19466415
- BAR1: null, systematic mutation set, bud is abnormally elongated PMID:19466415
- BEM3: null, classical genetics, elongated buds PMID:12016210; overexpression, classical genetics, greatly elongated and hyperpolarized buds PMID:17914457
- BEM4: null, homozygous diploid, some cells are abnormally large and round; elongated or crooked buds observed PMID:8754840
- BFR1 (Bfr1p): null, systematic mutation set, bud is abnormally elongated PMID:19466415
- BNI1: null, homozygous diploid, reduction in bud elongation due to reduced apical growth; cell surface expansion is not tightly conf PMID:10866679; null, systematic mutation set, bud is abnormally round PMID:19466415
- BNR1: null, systematic mutation set, bud is abnormally elongated PMID:19466415
- BRO1: conditional, classical genetics, postlogarthmic | permissive temperature (30°C), 22% of mutant cells contain buds with lengths longer than the longest diameter of the mother cell, i PMID:8649366; null, classical genetics, postlogarthmic | permissive temperature (30°C), 9% of mutant cells contain buds with lengths longer than the longest diameter of the mother cell, in PMID:8649366
- BRR1: null, systematic mutation set, bud is abnormally elongated PMID:19466415
- BUD13: null, systematic mutation set, bud is abnormally elongated PMID:19466415
- BUD26: null, systematic mutation set, bud is abnormally elongated PMID:19466415
- BUD27: null, systematic mutation set, bud is abnormally elongated PMID:19466415
- BUD3: overexpression, classical genetics, elongated buds PMID:25002677
- BUD30: null, systematic mutation set, bud is abnormally elongated PMID:19466415
- BUD31 (U2 snRNP complex subunit BUD31): null, classical genetics, multiple and/or elongated buds PMID:15303280; null, classical genetics, permissive temperature (23°C), enlarged with a single bud, indicating greater time spent in G1; mutants grown at elevated temperatu PMID:22789856
- BUD32: null, systematic mutation set, bud is abnormally elongated PMID:19466415
- BUD4: null, systematic mutation set, bud is abnormally elongated PMID:19466415
- BUD6: null, homozygous diploid, reduction in bud elongation due to reduced apical growth; cell surface expansion is not tightly conf PMID:10866679; null, systematic mutation set, bud is abnormally round PMID:19466415
- BUL2: null, systematic mutation set, bud is abnormally elongated PMID:19466415
- CAK1: reduction of function, classical genetics, multiple, elongated and branched buds PMID:18373684
- CAP1: null, systematic mutation set, bud is abnormally round PMID:19466415
- CAX4: null, systematic mutation set, bud is abnormally round PMID:19466415
- CCR4 (CCR4-NOT core exoribonuclease subunit CCR4): null, systematic mutation set, bud is abnormally elongated PMID:19466415
- CCW12: null, systematic mutation set, bud is abnormally round PMID:19466415; null, classical genetics, buds are rounder than wild-type PMID:21320323; null, classical genetics, Cells have rounded bud shape PMID:34575807
- CDC10: null, systematic mutation set, bud is abnormally elongated PMID:19466415
- CDC11: conditional, classical genetics, elevated temperature (30°C), highly elongated bud PMID:9813092
- CDC4: conditional, classical genetics, elevated temperature (37°C), elongated and often deformed bud PMID:10409741
- CDC40: null, systematic mutation set, bud is abnormally elongated PMID:19466415
- CDC42 (Rho family GTPase CDC42): conditional, classical genetics, permissive temperature (23°C), 71% of budded cells are triangular shaped PMID:9178507
- CDC55: conditional, classical genetics, reduced temperature (14°C), 94% of cells elongated or with one or more elongate buds with constrictions along length PMID:1656238; null, classical genetics, elongated buds PMID:21536748
- CDC6: overexpression, classical genetics, bud hyperpolarization PMID:8930895
- CDC73: null, systematic mutation set, bud is abnormally elongated PMID:19466415
- CIK1: null, systematic mutation set, bud is abnormally elongated PMID:19466415
- CLA4: null, systematic mutation set, bud is abnormally elongated PMID:19466415
- CLB2: null, systematic mutation set, bud is abnormally elongated PMID:19466415
- COG1: null, systematic mutation set, bud is abnormally round PMID:19466415
- CTF4: null, systematic mutation set, bud is abnormally elongated PMID:19466415
- CTF8: null, systematic mutation set, bud is abnormally elongated PMID:19466415
- CTK2: null, systematic mutation set, bud is abnormally elongated PMID:19466415
- DAL5: null, systematic mutation set, bud is abnormally round PMID:19466415
- DBF2: null, systematic mutation set, bud is abnormally elongated PMID:19466415
- DBP7 (putative ATP-dependent RNA helicase): null, systematic mutation set, bud is abnormally elongated PMID:19466415
- DEG1: null, systematic mutation set, bud is abnormally elongated PMID:19466415
- DGR2: null, systematic mutation set, bud is abnormally elongated PMID:19466415
- DHH1: null, systematic mutation set, bud is abnormally elongated PMID:19466415
- DIA2: null, systematic mutation set, bud is abnormally elongated PMID:19466415
- DIA4: null, systematic mutation set, bud is abnormally elongated PMID:19466415
- ECM19: unspecified, classical genetics, large drooping buds with elongated bud necks PMID:9335584
- ECM2: unspecified, classical genetics, large drooping buds with elongated bud necks PMID:9335584
- ECM30: null, systematic mutation set, bud is abnormally elongated PMID:19466415
- ECM5: unspecified, classical genetics, large drooping buds with elongated bud necks PMID:9335584
- EIS1: null, systematic mutation set, bud is abnormally elongated PMID:19466415
- ELG1: null, systematic mutation set, bud is abnormally elongated PMID:19466415
- ELM1: null, systematic mutation set, bud is abnormally elongated PMID:19466415
- ELO2: null, systematic mutation set, bud is abnormally elongated PMID:19466415
- ENV11: null, systematic mutation set, bud is abnormally elongated PMID:19466415
- ERO1: conditional, classical genetics, restrictive temperature (37°C), large buds; many ero1-1 cells became multibudded after 1.5 hr at 37 °C PMID:17562790
- EXO70: reduction of function, classical genetics, reduced temperature (25°C) | alpha-factor block release, bud size, an indicator of daughter cell growth, is reduced PMID:17339375
- FAA3: null, systematic mutation set, bud is abnormally elongated PMID:19466415
- FLC2: null, systematic mutation set, bud is abnormally round PMID:19466415
- FRE8: null, systematic mutation set, bud is abnormally elongated PMID:19466415
- FUR4: null, systematic mutation set, bud is abnormally elongated PMID:19466415
- FUS3: null, systematic mutation set, bud is abnormally elongated PMID:19466415
- GAG1: null, systematic mutation set, bud is abnormally elongated PMID:19466415
- GAS1 (1,3-beta-glucanosyltransferase GAS1): null, systematic mutation set, bud is abnormally round PMID:19466415
- GAT2: null, systematic mutation set, bud is abnormally round PMID:19466415
- GCN5 (histone acetyltransferase GCN5): null, systematic mutation set, bud is abnormally elongated PMID:19466415
- GGC1: null, systematic mutation set, bud is abnormally round PMID:19466415
- GIN4: reduction of function, classical genetics, severely elongated bud morphology PMID:16861226; null, classical genetics PMID:18086883; null, systematic mutation set, bud is abnormally elongated PMID:19466415
- GIS2: null, systematic mutation set, bud is abnormally elongated PMID:19466415
- GLE2: null, classical genetics, elongated buds PMID:28776765
- GON7: null, systematic mutation set, bud is abnormally elongated PMID:19466415
- GPM2: null, systematic mutation set, bud is abnormally elongated PMID:19466415
- GRR1: null, systematic mutation set, bud is abnormally elongated PMID:19466415
- HAP4: null, systematic mutation set, bud is abnormally elongated PMID:19466415
- HHF1 (histone H4): null, systematic mutation set, bud is abnormally elongated PMID:19466415
- HHY1: null, systematic mutation set, bud is abnormally elongated PMID:19466415
- HMO1: null, systematic mutation set, bud is abnormally elongated PMID:19466415
- HNT3: null, systematic mutation set, bud is abnormally elongated PMID:19466415
- HOP2: null, systematic mutation set, bud is abnormally elongated PMID:19466415
- HPR1: null, systematic mutation set, bud is abnormally elongated PMID:19466415
- HSL1: overexpression, classical genetics, increased formation of cells with elongated buds PMID:22576366
- HSL7: null, classical genetics, elongated anucleate buds, with undivided nucleus in the bud neck PMID:10407278; null, classical genetics, dramatically elongated buds, that can be suppressed by the cdc28-Y19F allele PMID:10490648
- HSP82: conditional, classical genetics, elevated temperature (37.5°C), elongated buds PMID:8121410
- HTZ1: null, systematic mutation set, bud is abnormally elongated PMID:19466415
- HXK2 (hexokinase 2): null, systematic mutation set, bud is abnormally elongated PMID:19466415
- IES4: null, systematic mutation set, bud is abnormally elongated PMID:19466415
- IES6: null, systematic mutation set, bud is abnormally elongated PMID:19466415
- IMP21: null, systematic mutation set, bud is abnormally round PMID:19466415
- IRC19: null, systematic mutation set, bud is abnormally elongated PMID:19466415
- IRC25: null, systematic mutation set, bud is abnormally elongated PMID:19466415
- IST3: null, systematic mutation set, bud is abnormally elongated PMID:19466415
- IWR1: null, systematic mutation set, bud is abnormally elongated PMID:19466415
- KAP123: null, systematic mutation set, bud is abnormally elongated PMID:19466415
- KCC4: overexpression, classical genetics, elongated bud shape PMID:12773812
- KEL1: null, systematic mutation set, bud is abnormally elongated PMID:19466415
- KRE28: null, systematic mutation set, bud is abnormally elongated PMID:19466415
- KTR4: null, systematic mutation set, bud is abnormally elongated PMID:19466415
- LDB18 (Ldb18p): null, systematic mutation set, bud is abnormally elongated PMID:19466415
- LEM3: null, systematic mutation set, bud is abnormally elongated PMID:19466415
- LEO1: null, systematic mutation set, bud is abnormally elongated PMID:19466415
- LSM7: null, systematic mutation set, bud is abnormally elongated PMID:19466415
- MCD4: conditional, classical genetics, elevated temperature (38°C) PMID:10069808
- MCK1: overexpression, classical genetics, elongated buds PMID:22918234
- MCM1 (transcription factor MCM1): conditional, classical genetics, semi-permissive temperature (30°C), multiple, elongated, nucleated buds PMID:1421579; reduction of function, classical genetics, elongated and misshapen buds PMID:12509445
- MET7: null, systematic mutation set, bud is abnormally elongated PMID:19466415
- MIR1: null, systematic mutation set, bud is abnormally elongated PMID:19466415
- MMS1: null, classical genetics, large bud with elongated nucleus PMID:18321796
- MMS22: null, classical genetics, large bud with elongated nucleus PMID:18321796; null, systematic mutation set, bud is abnormally round PMID:19466415
- MRS6: conditional, classical genetics, small buds PMID:10760132
- NAM7: null, systematic mutation set, bud is abnormally elongated PMID:19466415
- NAP1: null, homozygous diploid, increased proportion of elongated buds PMID:10805747; null, classical genetics PMID:18086883; null, classical genetics, increase in number of cells with elongated buds, relative to wild type PMID:18613038; 1 more
- NGG1 (histone acetyltransferase NGG1): null, systematic mutation set, bud is abnormally elongated PMID:19466415
- NPA3: repressible, classical genetics, increased bud size PMID:21532343
- NPL6: null, systematic mutation set, bud is abnormally elongated PMID:19466415
- NUP133: null, systematic mutation set, bud is abnormally elongated PMID:19466415
- NUP170: null, systematic mutation set, bud is abnormally elongated PMID:19466415
- NUP84: null, systematic mutation set, bud is abnormally elongated PMID:19466415
- OCH1: null, systematic mutation set, bud is abnormally round PMID:19466415
- OST3: null, systematic mutation set, bud is abnormally round PMID:19466415
- OST4: null, systematic mutation set, bud is abnormally round PMID:19466415
- PAF1: null, systematic mutation set, bud is abnormally elongated PMID:19466415
- PAP2: null, systematic mutation set, bud is abnormally round PMID:19466415
- PEA2: null, homozygous diploid, reduction in bud elongation due to reduced apical growth; cell surface expansion is not tightly conf PMID:10866679; null, systematic mutation set, bud is abnormally round PMID:19466415
- PEP3: null, systematic mutation set, bud is abnormally round PMID:19466415
- PET130: null, systematic mutation set, bud is abnormally elongated PMID:19466415
- PHO2: null, systematic mutation set, bud is abnormally elongated PMID:19466415
- PHO5 (acid phosphatase PHO5): null, systematic mutation set, bud is abnormally elongated PMID:19466415
- PHO85: null, systematic mutation set, bud is abnormally elongated PMID:19466415
- PRO1: null, systematic mutation set, bud is abnormally elongated PMID:19466415
- PRO2: null, systematic mutation set, bud is abnormally elongated PMID:19466415
- PRP18: null, systematic mutation set, bud is abnormally elongated PMID:19466415
- PSF1: conditional, large-scale survey, elevated temperature (37°C) PMID:12768207
- PSF2: conditional, large-scale survey, elevated temperature (37°C) PMID:12768207
- PSP1: null, systematic mutation set, bud is abnormally elongated PMID:19466415
- RAD27: null, systematic mutation set, bud is abnormally elongated PMID:19466415
- RAD52: null, classical genetics, ~3-fold more cells with extra buds than in wt cultures PMID:37393982
- RAD53: null, classical genetics, enhanced Swe1p- and Ecm25p-dependent formation of elongated buds PMID:34010635
- RAD54: null, systematic mutation set, bud is abnormally elongated PMID:19466415
- RCY1: null, systematic mutation set, bud is abnormally elongated PMID:19466415
- RGA1: null, systematic mutation set, bud is abnormally elongated PMID:19466415
- RHO4: null, systematic mutation set, bud is abnormally round PMID:19466415
- RNR1: null, systematic mutation set, bud is abnormally elongated PMID:19466415
- RNR4: null, systematic mutation set, bud is abnormally elongated PMID:19466415
- ROM2: null, classical genetics, permissive temperature (30°C), increase in cells with elongated buds, large-budded cells more oval or drop-shaped; F-actin remains  PMID:9348527
- RPA49 (DNA-directed RNA polymerase I subunit RPA49): null, systematic mutation set, bud is abnormally elongated PMID:19466415
- RPB4: null, systematic mutation set, bud is abnormally elongated PMID:19466415
- RPB9 (DNA-directed RNA polymerase II core subunit RPB9): null, systematic mutation set, bud is abnormally elongated PMID:19466415
- RPL13B: null, systematic mutation set, bud is abnormally elongated PMID:19466415
- RPL14A: null, systematic mutation set, bud is abnormally elongated PMID:19466415
- RPL27A: null, systematic mutation set, bud is abnormally elongated PMID:19466415
- RPL2B: null, systematic mutation set, bud is abnormally elongated PMID:19466415
- RPL3: repressible, classical genetics, enlarged buds PMID:17569673
- RPL35A: null, systematic mutation set, bud is abnormally elongated PMID:19466415
- RPN10: null, systematic mutation set, bud is abnormally elongated PMID:19466415
- RPP1A: null, systematic mutation set, bud is abnormally elongated PMID:19466415
- RPS0B: null, systematic mutation set, bud is abnormally elongated PMID:19466415
- RPS12: null, systematic mutation set, bud is abnormally elongated PMID:19466415
- RPS27B (40S ribosomal protein eS27 RPS27B): null, systematic mutation set, bud is abnormally elongated PMID:19466415
- RRM3: null, systematic mutation set, bud is abnormally elongated PMID:19466415
- RRN10: null, systematic mutation set, bud is abnormally elongated PMID:19466415
- RSC1: null, systematic mutation set, bud is abnormally elongated PMID:19466415
- RSC2: null, systematic mutation set, bud is abnormally elongated PMID:19466415
- RTP1: null, systematic mutation set, bud is abnormally elongated PMID:19466415
- RTT106: null, systematic mutation set, bud is abnormally elongated PMID:19466415
- RTT107: null, classical genetics, large bud with elongated nucleus PMID:18321796
- SAC3: null, systematic mutation set, bud is abnormally elongated PMID:19466415
- SAC6: null, systematic mutation set, bud is abnormally round PMID:19466415
- SCD5: conditional, homozygous diploid, permissive temperature (25°C), 17% of diploids are multibudded at the permissive temperature, increasing to 33% at 34 deg C; many h PMID:12181333
- SCP160: null, systematic mutation set, bud is abnormally elongated PMID:19466415
- SCS2: null, systematic mutation set, bud is abnormally elongated PMID:19466415
- SET1: null, classical genetics PMID:9398665
- SET5: null, systematic mutation set, bud is abnormally elongated PMID:19466415
- SFP1: null, classical genetics, multiple buds; 30-40 percent of cells PMID:1743508; null, systematic mutation set, bud is abnormally elongated PMID:19466415
- SGF73: null, systematic mutation set, bud is abnormally elongated PMID:19466415
- SHE4 (She4p): null, systematic mutation set, bud is abnormally round PMID:19466415
- SHO1: overexpression, classical genetics, galactose-containing media, hyperelongated buds in filamentous growth inducing conditions PMID:32079658
- SHP1 (protein phosphatase regulator SHP1): null, systematic mutation set, bud is abnormally elongated PMID:19466415
- SHS1: null, classical genetics, elongated buds PMID:9790978; null, classical genetics, elongated buds PMID:9813092; null, systematic mutation set, bud is abnormally elongated PMID:19466415; 1 more
- SIC1: overexpression, classical genetics, 10-25% of cells in induced cultures contain highly elongated buds and a single nucleus; after prolon PMID:8164683
- SIT4: null, systematic mutation set, bud is abnormally elongated PMID:19466415
- SKI6: unspecified, classical genetics, large drooping buds with elongated bud necks PMID:9335584
- SLA1: null, systematic mutation set, bud is abnormally round PMID:19466415
- SLD5 (DNA replication protein SLD5): conditional, large-scale survey, elevated temperature (37°C) PMID:12768207
- SNC2: null, systematic mutation set, bud is abnormally round PMID:19466415
- SNT309: null, systematic mutation set, bud is abnormally elongated PMID:19466415
- SPA2 (Spa2p): null, homozygous diploid, reduction in bud elongation due to reduced apical growth; cell surface expansion is not tightly conf PMID:10866679; null, systematic mutation set, bud is abnormally round PMID:19466415
- SPC72: null, systematic mutation set, bud is abnormally elongated PMID:19466415
- SPT10: null, systematic mutation set, bud is abnormally elongated PMID:19466415
- SPT20: null, systematic mutation set, bud is abnormally elongated PMID:19466415
- SPT21 (Spt21p): null, systematic mutation set, bud is abnormally elongated PMID:19466415
- SPT7: null, systematic mutation set, bud is abnormally elongated PMID:19466415
- SRB5 (Srb5p): null, systematic mutation set, bud is abnormally elongated PMID:19466415
- SRV2: null, systematic mutation set, bud is abnormally elongated PMID:19466415
- SSE1: null, systematic mutation set, bud is abnormally elongated PMID:19466415
- SSZ1: null, systematic mutation set, bud is abnormally elongated PMID:19466415
- STO1: null, systematic mutation set, bud is abnormally elongated PMID:19466415
- SWC3: null, systematic mutation set, bud is abnormally elongated PMID:19466415
- SWC5: null, systematic mutation set, bud is abnormally elongated PMID:19466415
- SWE1: null, homozygous diploid, reduction in bud elongation due to reduced apical growth; cell surface expansion is not tightly conf PMID:10866679
- SWM2: null, systematic mutation set, bud is abnormally elongated PMID:19466415
- SYF1: repressible, classical genetics, elongated buds after prolonged arrest PMID:11105756
- SYG1: null, systematic mutation set, bud is abnormally elongated PMID:19466415
- TAF14: conditional, homozygous diploid, semi-permissive temperature (30°C), long, elongated buds PMID:7949419; null, systematic mutation set, bud is abnormally elongated PMID:19466415
- TIF3: null, systematic mutation set, bud is abnormally elongated PMID:19466415
- TIF4631: null, systematic mutation set, bud is abnormally elongated PMID:19466415
- TMA64: null, systematic mutation set, bud is abnormally elongated PMID:19466415
- TPM1: null, systematic mutation set, bud is abnormally round PMID:19466415
- TPS1: null, systematic mutation set, bud is abnormally elongated PMID:19466415
- TRM9: null, systematic mutation set, bud is abnormally elongated PMID:19466415
- UAF30: null, systematic mutation set, bud is abnormally elongated PMID:19466415
- UBC13: null, systematic mutation set, bud is abnormally elongated PMID:19466415
- UBC7: null, systematic mutation set, bud is abnormally elongated PMID:19466415
- VMA7: null, systematic mutation set, bud is abnormally round PMID:19466415
- VMS1: null, systematic mutation set, bud is abnormally elongated PMID:19466415
- VPS15: null, systematic mutation set, bud is abnormally round PMID:19466415
- VPS64: null, systematic mutation set, bud is abnormally elongated PMID:19466415
- VPS65: null, systematic mutation set, bud is abnormally elongated PMID:19466415
- VPS71 (Vps71p): null, systematic mutation set, bud is abnormally elongated PMID:19466415
- VPS72: null, systematic mutation set, bud is abnormally elongated PMID:19466415
- VPS75: null, systematic mutation set, bud is abnormally elongated PMID:19466415
- XRN1: null, systematic mutation set, bud is abnormally elongated PMID:19466415
- YAF9: null, systematic mutation set, bud is abnormally elongated PMID:19466415
- YBL094C: null, systematic mutation set, bud is abnormally round PMID:19466415
- YBR134W: null, systematic mutation set, bud is abnormally elongated PMID:19466415
- YDL068W: null, systematic mutation set, bud is abnormally elongated PMID:19466415
- YER119C-A: null, systematic mutation set, bud is abnormally elongated PMID:19466415
- YGR160W: null, systematic mutation set, bud is abnormally elongated PMID:19466415
- YKE2: null, systematic mutation set, bud is abnormally elongated PMID:19466415
- YLR111W: null, systematic mutation set, bud is abnormally round PMID:19466415
- YLR334C: null, systematic mutation set, bud is abnormally elongated PMID:19466415
- YLR358C: null, systematic mutation set, bud is abnormally elongated PMID:19466415
- YMR031W-A: null, systematic mutation set, bud is abnormally elongated PMID:19466415
- YNL171C: null, systematic mutation set, bud is abnormally elongated PMID:19466415
- YPL185W: null, systematic mutation set, bud is abnormally round PMID:19466415
- YPR015C: overexpression, classical genetics, increased population of large-budded cells containing the nucleus in the bud neck PMID:18617996
- YPS6 (aspartyl protease): null, systematic mutation set, bud is abnormally round PMID:19466415
- YPS7: null, systematic mutation set, bud is abnormally round PMID:19466415
- ZDS1 (Zds1p): null, classical genetics, abnormally shaped buds PMID:8816438; overexpression, classical genetics, abnormally shaped buds PMID:8816439

Further genes annotated to more specific terms (1):
ECM25
